# SLC30A7

Organism: Homo sapiens
Source: miEAA, miRTarBase mature

microRNAs (74):
- hsa-miR-20b-5p
- hsa-miR-17-5p
- hsa-miR-455-3p
- hsa-miR-4511
- hsa-miR-377-5p
- hsa-miR-548f-5p
- hsa-miR-142-5p
- hsa-miR-1321
- hsa-miR-221-3p
- hsa-miR-5590-3p
- hsa-miR-548aw
- hsa-miR-106a-5p
- hsa-miR-3160-3p
- hsa-miR-1827
- hsa-miR-20a-5p
- hsa-miR-6754-5p
- hsa-let-7b-5p
- hsa-miR-193b-3p
- hsa-miR-3133
- hsa-miR-558
- hsa-miR-155-5p
- hsa-miR-548an
- hsa-miR-8077
- hsa-miR-4804-3p
- hsa-miR-6768-3p
- hsa-miR-340-5p
- hsa-miR-526b-3p
- hsa-miR-19b-3p
- hsa-miR-6757-3p
- hsa-miR-185-5p
- hsa-miR-1247-3p
- hsa-miR-519d-3p
- hsa-miR-6086
- hsa-miR-4663
- hsa-miR-5186
- hsa-miR-148a-5p
- hsa-miR-1468-3p
- hsa-miR-19a-3p
- hsa-miR-4756-5p
- hsa-miR-4257
- hsa-miR-6499-3p
- hsa-miR-2113
- hsa-miR-4680-5p
- hsa-miR-186-5p
- hsa-miR-6828-5p
- hsa-miR-548aj-5p
- hsa-miR-7160-5p
- hsa-miR-4441
- hsa-miR-106b-5p
- hsa-miR-5680
- hsa-miR-6516-5p
- hsa-miR-2681-5p
- hsa-miR-4729
- hsa-miR-103a-3p
- hsa-miR-548g-5p
- hsa-miR-4728-3p
- hsa-miR-3714
- hsa-miR-4487
- hsa-miR-2467-3p
- hsa-miR-6799-5p
- hsa-miR-4739
- hsa-miR-4306
- hsa-miR-4720-3p
- hsa-miR-4484
- hsa-miR-548x-5p
- hsa-miR-107
- hsa-miR-124-3p
- hsa-miR-5192
- hsa-miR-5696
- hsa-miR-4270
- hsa-miR-1207-5p
- hsa-miR-4763-3p
- hsa-miR-4644
- hsa-miR-93-5p
